Relations of Homo sapiens SNORA80E in curated interaction databases, through Pathway Commons

SNORA80E interacts with SIRT7 (BioGRID) [PMID 26867678]; TRIM25 (BioGRID) [PMID 29117863].